Transcription factor: SIX5 (SIX homeobox 5)
Species: Homo sapiens
Database: ChEA3 tissue library, colon
Content: genes co-expressed with the factor in samples of this tissue

Co-expressed genes (300):
LZTS2, CSPG4, SUGT1P1, MICE, FOXD3, RP11-795F19.5, FAM27E3, ARMC5, DENND2B, RITA1, E2F4, RP11-104G3.2, ZNF205, THBS3, VXN, SPNS1, OVCA2, LMOD1, AC027682.1, RP13-512J5.1, ILK, POLDIP2, RNH1, MAZ, CADM3,
ZSWIM9, DEXI, H3-7, ARL6IP4, MC1R, HOXB2, CFAP410, MRGPRF, NEURL4, PPP1R35, ATG101, GPAA1P2, MIPEPP3, WDR24, KIZ, EEF1DP2, OGFOD2, NUTM2A, FAM86HP, CROCCP2, FAM90A2P, SAPCD1, RPS6KB2, RP11-108M9.5, FXYD6,
ACR, C3orf80, HOXB4, GRHPR, ACSM5, RP11-392E22.5, RAI2, DMPK, NUP210P3, MAF1, MBL1P, AC213203.1, ZNF579, PTCHD3P1, NUBP2, TPBGL, GNL1, CCL27, FAM27B, RAB28P5, OR5AH1P, MRPS2, POMT1, ERLEC1P1, CYP4A27P,
AC000041.10, RAB40AL, AC244489.1, KRT89P, ALX3, GABARAPL3, SERGEF, VPS51, AL365273.1, CDIPTOSP, LIMS2, KCNK4, CD99P1, MAP3K6, AC092835.2, TTC36, PFN1P6, VIPR2, SERHL2, RP11-834C11.7, RP11-6B6.3, SERTM2, AC090958.5, OR8T1P, RP11-343C2.9,
SLX1A, JMJD8, MYG1, LBX2, ZFTA, NUDT14, ZNF174, AP002884.2, GFER, INAFM1, NKX6-2, RTL1, RP11-262H14.11, MED28P7, FAM25A, SSC5D, NUPR2, CYP4F24P, SORBS3, DAPK3, RP13-33H18.1, RP5-937E21.8, NRN1L, RP11-55J15.2, RP11-204M4.2,
UBE2Q2P11, AC131097.4, RP11-690I21.3, RP11-214K3.25, VEGFB, HMGB1P35, RP11-822E23.6, RP11-551L14.8, RP11-192I24.1, RP1-172N19.1, ALKBH6, IFITM4P, GABARAPL1, DEFB109D, SRA1, PSPC1P1, AC144568.4, PFN1P3, SLC37A4, RP11-266K4.1, CSPG4P13, RP11-402G3.3, RP11-433C9.3, CTC-459F4.6, RP11-369J21.13,
CTXN2, RP11-403F21.4, LARP6, RP11-894J14.5, GLUD1P6, RP11-157L3.6, AC007228.8, BP-2171C21.2, NKX2-2, CLDN34, RP11-403I13.4, CTD-2207L17.1, GPS2, RP11-885B4.2, RP11-382B18.5, CTC-295J13.3, RP11-1221G12.2, ENPP7P3, RP11-15B24.3, AC010642.2, DASS-23B5.1, ENPP7P7, RP11-141C7.5, AP005242.1, NPIPA8,
DEFB131A, BMS1P7, HMGN2P47, DEFB109B, RP3-465N24.5, GIMD1, RP11-404P21.9, RP3-511B24.5, DCST1, AC018804.6, RP11-481L19.3, PARP4P3, RP11-12A20.11, ABHD16A, ZNF428, CDRT15, C20orf204, RP13-210D15.9, GPR79P, KRT18P60, PPP1R2P1, CTD-2313N18.7, RP11-481L19.2, PDZK1P1, PTPRVP,
SULT1A3, RPSAP41, RP11-303G3.6, SPDYE18, RP11-74M13.5, GRIFIN, RP11-403I13.9, SPINK7, MOXD2P, FAM25G, HMGN2P38, RNF2P1, PGBD4P3, SMIM10L2B, DEFB109A, RFPL1, FAM25BP, XX-FW81066F1.2, GS1-124K5.8, ETDB, GOLGA8M, RP13-210D15.4, RP11-475I24.9, ST7, CYP4A26P,
OR2A1, RP1-302G2.5, RP11-119D9.4, RP11-84A14.6, RP11-119J18.1, AC005779.2, TRGV1, EMG1, RP11-727A23.8, RP11-23J9.6, AC055876.1, RP11-343C2.7, UOX, RP11-23J9.7, CPLX3, PFN1P10, RP11-505K9.4, RP11-64D22.5, HOXA11, RP11-474N8.9, RP11-12A20.13, FLRT1, PRSS51, RP11-100G15.10, FAM187A,
OR52H2P, AC016582.2, FOXO6, AC023908.1, ST3GAL1P1, LA16C-306E5.2, AC114737.3, RP11-553K23.2, FGF7P2, AC025263.3, OR5BK1P, ACOT6, RP11-182J1.14, PFN1P4, OR52V1P, RP11-402G3.5, FAM90A1, SLC24A3, BTNL10P, IDSP1, NBPF5P, AGAP13P, BMS1P3, RP4-614O4.11, AC073464.7,
HSF1, HCG22, ULK4P2, AC130709.1, RNF126P1, AC004381.8, RP11-508N22.9, ENPP7P4, MRPL35P3, AC010547.9, U82670.9, TAF6L, STON1-GTF2A1L, HSFY2, OR6E1P, FBXL22, AC093724.2, FBP2, RP11-346J10.2, AC243587.1, HMGN2P5, TDH, RPS21P4, ZNF839P1, GCSHP3
